Organism: Homo sapiens
Source: Enrichr library Orphanet Augmented 2021
Set type: genes associated with a disease
Resource: http://www.orphadata.org/

Genes (101):
ARHGEF12, ZHX3, UGGT1, LMAN1, TMEM245, GFPT1, TEAD1, LRP6, HECTD1, LARP4, CFAP97, DLG5, IFT81, ASCC3, ANKRD17, ENAH, LARS1, YES1, NF1, DPY19L4, GTF2I, HLCS, CKAP5, FKTN, CLCC1,
DOCK7, TTC8, B3GALNT2, UBE3C, IFT54, PCYOX1, DBT, UTP20, ECPAS, NDUFS1, HACD3, SLC30A9, TOM1L1, ARHGAP35, AFF4, RBFOX2, FBXW8, CAND1, PALS1, RPGRIP1L, IPO9, IARS1, ZMYM4, DLG1, ACACA,
LRP11, URB1, USP13, BPNT2, TMTC3, TASOR2, PTPDC1, NCKAP1, BMPR1A, NUCKS1, DYNC2H1, PHKA1, CLOCK, MBTPS2, ZZZ3, EMC1, ATP2A2, EIF2AK4, MIB1, POLR1A, KCTD3, TTC3, LMBR1, BAZ1B, EHBP1,
TOMM70, TUBGCP5, TXNRD3, ZFYVE9, IQCH, OTUD7B, POLR3A, CANX, MAGI3, HDLBP, IBTK, HERC2, PTPN11, SKIC3, FAT1, PRKCI, XPOT, CLTC, ZC3H14, TCAF1, DYNC1H1, ARFGEF2, NBPF1, ZNF664, EPRS1,
HUWE1

Gene set: Holocarboxylase synthetase deficiency ORPHA:79242
